Gamma-tubulin ring complex (G-TURC)
Drosophila melanogaster, FlyBase gene groups

Identifier: FBgg0001771
Parent terms: subgroup of Gamma-tubulin complexes (G-TUC)

Members (8):
gammaTub37C Grip163 Grip128 Grip75 Grip84 gammaTub23C Grip91 Grip71
